secondary cell septum biogenesis
Candida parapsilosis CDC317, Gene Ontology annotations

A cellular process that results in the biosynthesis of constituent macromolecules, assembly, and arrangement of constituent parts of a secondary cell septum following nuclear division.

Identifier: GO:1990344
Parent terms: is a cellular component biogenesis; is a mitotic cytokinetic process; part of mitotic division septum assembly
Aspect: biological process
Evidence codes: IEA electronic annotation

Genes annotated directly (1):
- FKS1: acts upstream of or within, IEA
